Set: PMC1237009__F1
Species: Homo sapiens
Database: Harmonizome dataset PFOCR Pathway Figure Associations 2023
Description: Will the Real Cholesterol Transporter Please Stand Up (Pathway Figure Optical Character Recognition, )
Study: PMC1237009
Link: https://pfocr.wikipathways.org/figures/PMC1237009__F1.html
Set type: pathway

Genes (8):
ACAT2, ABCG8, ARF1, ABCG5, APOA1, ABCA1, NPC1L1, TG
